Organism: Homo sapiens
Source: DGIdb

Targets (16):
- CYP1A2 (cytochrome P450 family 1 subfamily A member 2): DTC
- CYP2C19 (cytochrome P450 family 2 subfamily C member 19): DTC
- CYP2C9 (cytochrome P450 family 2 subfamily C member 9): DTC
- CYP2D6 (cytochrome P450 family 2 subfamily D member 6 (gene/pseudogene)): DTC
- G6PD (glucose-6-phosphate dehydrogenase): FDA, PharmGKB
- SCN10A (sodium voltage-gated channel alpha subunit 10): blocker; ChEMBL, TEND, TdgClinicalTrial
- SCN11A (sodium voltage-gated channel alpha subunit 11): blocker; ChEMBL
- SCN1A (sodium voltage-gated channel alpha subunit 1): blocker; ChEMBL
- SCN2A (sodium voltage-gated channel alpha subunit 2): blocker; ChEMBL
- SCN3A (sodium voltage-gated channel alpha subunit 3): blocker; ChEMBL
- SCN4A (sodium voltage-gated channel alpha subunit 4): blocker; ChEMBL
- SCN5A (sodium voltage-gated channel alpha subunit 5): blocker; ChEMBL
- SCN7A (sodium voltage-gated channel alpha subunit 7): blocker; ChEMBL
- SCN8A (sodium voltage-gated channel alpha subunit 8): blocker; ChEMBL
- SCN9A (sodium voltage-gated channel alpha subunit 9): blocker; ChEMBL
- XK (X-linked Kx blood group antigen, Kell and VPS13A binding protein): TTD

Compound: MEPIVACAINE HYDROCHLORIDE
